Organism: Rattus norvegicus
Source: Gene Ontology annotations
Aspect: cellular component
Evidence codes: IDA direct assay

Genes annotated directly (1):
- Arpc2 (actin related protein 2/3 complex, subunit 2): located in, IDA PMID:18256280

GO term: actin filament branch point
The part of an actin filament where the structure forks.
Identifier: GO:0061834
Synonyms: microfilament branch point
Parent terms: is a cellular anatomical structure; part of actin filament
